GO term: regulation of establishment of endothelial barrier
Species: Rattus norvegicus
Database: Gene Ontology annotations
Description: Any process that modulates the frequency, rate or extent of establishment of endothelial barrier.
Identifier: GO:1903140
Parent terms: is a regulation of endothelial cell development
Regulates: regulates establishment of endothelial barrier
Child terms with annotated genes: negative regulation of establishment of endothelial barrier (3); positive regulation of establishment of endothelial barrier (9)
Aspect: biological process
Evidence codes: IEA electronic annotation; ISO sequence orthology

Genes annotated directly (2):
- Tnf (tumor necrosis factor): involved in, IEA; ISO
- Plcb1 (phospholipase C beta 1): involved in, IEA; ISO

Genes annotated directly: involved in, ISO (7):
Ikbkb, Il1b, Rock1, Rock2, Tnfrsf1a, Vcl, Zdhhc21

Shown not to apply (1):
- Ppp1r12a (protein phosphatase 1, regulatory subunit 12A): involved in, ISO

Further genes annotated to more specific terms (12):
F11r, Cldn5, S1pr3, Il4, Akap11, Add1, Dicer1, Vegfa, S1pr2, Cdh5, Proc, Rhob
